early myoclonic encephalopathy
Homo sapiens, Rat Genome Database disease ontology annotations

Identifier: DOID:308
Synonyms: benign infantile myoclonic epilepsy; Early Childhood Epilepsy, Myoclonic; Epileptic seizures, myoclonic; Infantile Myoclonic Epilepsies; Infantile Myoclonic Epilepsy; Infantile Severe Myoclonic Epilepsy
Parent terms: is a neonatal period electroclinical syndrome; is a Myoclonic Epilepsies
Child terms with annotated genes: developmental and epileptic encephalopathy 3 (1)
Evidence codes: IAGP association of genotype and phenotype; ISO sequence orthology

Genes annotated directly (11):
- SLC25A22 (solute carrier family 25 member 22): IAGP from ClinVar; IAGP from ClinVar PMID:25741868; IAGP from ClinVar PMID:28492532
- TBC1D24 (TBC1 domain family member 24): IAGP from ClinVar PMID:18414213; IAGP from ClinVar PMID:20727515; IAGP from ClinVar PMID:23526554; 4 more
- SCN1A (sodium voltage-gated channel alpha subunit 1): IAGP from ClinVar; IAGP from ClinVar PMID:11254444; IAGP from ClinVar PMID:11254445; 13 more
- SCN1A-AS1 (SCN1A and SCN9A antisense RNA 1): IAGP from ClinVar PMID:11254444; IAGP from ClinVar PMID:11940708; IAGP from ClinVar PMID:17054684; 4 more
- SCN9A (sodium voltage-gated channel alpha subunit 9): IAGP from ClinVar PMID:19763161
- CDH1 (cadherin 1): IAGP from ClinVar PMID:25741868
- JMJD1C (jumonji domain containing 1C): IAGP from ClinVar PMID:16199547; IAGP from ClinVar PMID:17576681; IAGP from ClinVar PMID:22495311; 4 more
- DIRAS1 (DIRAS family GTPase 1): ISO from OMIA PMID:28223533
- JMJD1C-AS1 (JMJD1C antisense RNA 1): IAGP from ClinVar PMID:28492532
- KCND2 (potassium voltage-gated channel subfamily D member 2): IAGP from ClinVar PMID:16199547; IAGP from ClinVar PMID:17576681; IAGP from ClinVar PMID:19171772; 3 more
- KIT (KIT proto-oncogene, receptor tyrosine kinase): IAGP from ClinVar PMID:25741868
